guanylate cyclase complex, soluble
Mus musculus, Gene Ontology annotations

Complex that possesses guanylate cyclase activity and is not bound to a membrane.

Identifier: GO:0008074
Parent terms: is a catalytic complex; part of cytosol
Aspect: cellular component
Evidence codes: IBA biological aspect of ancestor; IDA direct assay; IEA electronic annotation; ISO sequence orthology; ISS sequence or structural similarity

Genes annotated directly (3):
- Gucy1a1 (guanylate cyclase 1, soluble, alpha 1): part of, IBA; ISO; IEA
- Gucy1a2 (guanylate cyclase 1, soluble, alpha 2): part of, IDA PMID:12464390; IBA; IEA; ISO
- Gucy1b1 (guanylate cyclase 1, soluble, beta 1): part of, ISS; IBA; ISO; IEA
